Organism: Homo sapiens
Source: Harmonizome dataset GO Molecular Function Annotations 2015
Set type: molecular function

Genes (142):
YES1 HCK FGFRL1 IGF2R MELK FGFR1 FLT1 EPHB1 DDR2 CLK2 ERBB4 BAZ1B ALK ZAP70 MST1R ITK ROR1 FRK EPHB4 RIPK2 LYN MAP2K2 DYRK1B EFNA4 CLK4
EPHA10 EPHA5 EFEMP1 MAP2K4 FGFR3 EFNA3 BMX CLK3 FLT3 PTK2B RYK SCYL1 MAP2K7 MAP3K11 RET DYRK1A MATK ERBB2 LCK PDGFRA TTK EPHB2 MUSK EGFR NRP1
TEK KDR PTK6 EPHA7 CRIM1 SRMS DDR1 MAP2K1 JAK3 PEAK1 TWF1 TTN SHC1 ROR2 PTK2 PDGFRL DSTYK CSF1R EFNB3 EPHA3 TIE1 TNK1 TESK2 MAP2K6 MAP2K3
JAK1 LMTK1 PRKCD FGFR2 MERTK FER SRC IGF1R AXL INSRR EPHA4 FYN MET TYRO3 KIT ROS1 FGFR4 NEK1 NTRK2 FLT4 EPHA8 DYRK3 CAMKK2 TNK2 NTRK3
INSR EPHB3 EPHA1 WEE1 STYK1 SYK PRAG1 TXK ERBB3 STK16 TESK1 ABL1 PTK7 PKDCC CLK1 FGR DYRK2 PDGFRB NRP2 EPHA6 EPHA2 ABL2 NPTN EPHB6 DYRK4
MAP3K21 BTK CSK TRIM27 BCR MAP3K9 TEC EIF2AK2 BLK CEP43 NTRK1 TYK2 MAP2K5 LTK FES WEE2 JAK2

Set: protein tyrosine kinase activity
Catalysis of the reaction: ATP + a protein tyrosine = ADP + protein tyrosine phosphate. (Gene Ontology, GO_0004713)
Link: http://amigo.geneontology.org/amigo/term/GO:0004713
